Organism: Schizosaccharomyces pombe
Source: PomBase single-locus phenotype annotations

Genes whose perturbation gives this phenotype (2):
- trr1 (thioredoxin reductase Trr1): caf4-83 (unknown, Not assayed or wild type, cell growth assay) PMID:9211790
- pap1 (DNA-binding transcription factor, oxidative stress-responsive Pap1/Caf3): caf3-89 (amino_acid_mutation, Not assayed or wild type, cell growth assay) PMID:9211790

Further genes annotated to more specific terms (33):
- atf1 (Atf-CREB family transcription factor Atf1)
- atg43 (mitophagy receptor Atg43)
- ath1 (ataxin-2-like protein)
- atp2 (F1F0 ATP synthase subunit beta)
- atp4 (F0-ATPase subunit atp4)
- cap1 (adenylyl cyclase-associated protein Cap1)
- cbp1 (ARS-binding protein Cbp1)
- ccq1 (shelterin complex HEAT repeat subunit Ccq1)
- cmc2 (cytochrome c oxidase biogenesis protein cmc2)
- cti1 (Cut3-interacting exosome subunit Cti1)
- cyc3 (cytochrome c heme lyase)
- ecm33 (extracellular leucine-rich repeat domain, receptor L domain-like Ecm33)
- eng1 (cell septum surface endo-1,3-beta-glucanase Eng1)
- erp2 (COPII-coated vesicle-associated protein Erp2/3/4)
- ltv1 (ribosome biogenesis protein Ltv1)
- mub1 (MYND-type zinc finger protein Mub1)
- naa20 (NatB N-acetyltransferase complex catalytic subunit Naa20)
- nop52 (Nop52 family nucleolar protein)
- ogm4 (ER membrane O-mannosyltransferase Ogm4)
- pmc1 (P2 type calcium transporting P-type ATPase Pmc1)
- puf5 (pumilio family RNA-binding protein Puf5)
- rpl39 (60S ribosomal protein eL39 RPL39)
- rps1101 (40S ribosomal protein uS17)
- rps502 (40S ribosomal protein uS7)
- rud3 (golgin protein Rud3)
- sdc1 (Set1C complex and Lid2 complex subunit, Dpy-30 domain Sdc1)
- spc2 (signal peptidase subunit Spc2)
- SPOM_SPBPB10D8.07C (transporter)
- SPOM_SPCC1259.16 (uncharacterized protein)
- SPOM_SPCC825.01 (ATP-binding cassette protein)
- spt6 (transcription elongation factor Spt6)
- ubi1 (ubiquitin-60S ribosomal protein L40 fusion protein)
- vps26 (retromer complex arrestin related endocytic adaptor ubunit Vps26)

Phenotype: resistance to ionizing radiation during vegetative growth
A cell phenotype observed in the vegetative growth phase of the life cycle in which cells show decreased sensitivity to ionizing radiation.
Identifier: FYPO:0002312
Synonyms: increased vegetative cell population growth during cellular response to ionizing radiation; resistant to ionizing radiation during vegetative growth; resistant to IR during vegetative growth
Parent terms: is a resistance to stress during vegetative growth
Child terms with annotated genes: resistance to X-rays during vegetative growth (33)
